Set: HP_HYPEROPIC_ASTIGMATISM
Species: Homo sapiens
Database: MSigDB 2026.2.Hs, Human Phenotype Ontology
Description: Hyperopic astigmatism. A form of astigmatism in which one meridian is hyperopic while the one at a right angle to it has no refractive error. [https://orcid.org/0000-0002-0736-9199]
Exact source: HP:0000484

Members (7):
- GNPTAB (N-acetylglucosamine-1-phosphate transferase subunits alpha and beta)
- CHST6 (carbohydrate sulfotransferase 6)
- GATAD2B (GATA zinc finger domain containing 2B)
- RNU6ATAC (RNA, U6atac small nuclear)
- FDXR (ferredoxin reductase)
- PAN2 (poly(A) specific ribonuclease subunit PAN2)
- ROBO3 (roundabout guidance receptor 3)
